Disease: neuromuscular disease
Species: Rattus norvegicus
Database: Rat Genome Database disease ontology annotations
Description: A neuropathy that affect the nerves that control the voluntary muscles.
Identifier: DOID:440
Synonyms: neuromuscular diseases; NEUROMUSCULAR DISORDER
Parent terms: is a musculoskeletal system disease; is a neuropathy
Child terms with annotated genes: congenital hypomyelinating neuropathy (5); muscular disease (1344); Charcot-Marie-Tooth disease (139); motor neuron disease (320); neuromuscular junction disease (64); chronic fatigue syndrome (14); Neuromuscular Oculoauditory Syndrome (2); GSD IV, Neuromuscular Form, Fatal Perinatal (1); NEURODEVELOPMENTAL DISORDER WITH NEUROMUSCULAR AND SKELETAL ABNORMALITIES (1); MORIMOTO-RYU-MALICDAN NEUROMUSCULAR SYNDROME (1)
Further genes annotated only to more specific terms: 1606
Evidence codes: IEP expression pattern; ISO sequence orthology; ISS sequence or structural similarity

Genes annotated directly (36):
- Abca7 (ATP binding cassette subfamily A member 7): ISO from ClinVar PMID:25741868
- Acer3 (alkaline ceramidase 3): ISO from ClinVar PMID:25741868
- Acta1 (actin, alpha 1, skeletal muscle): ISO from ClinVar PMID:12921789
- Actn2 (actinin alpha 2): ISO from ClinVar PMID:25741868
- Afap1l1 (actin filament associated protein 1-like 1): ISO from ClinVar PMID:25741868
- Atp1a1 (ATPase Na+/K+ transporting subunit alpha 1): ISO from ClinVar PMID:25741868
- Bcs1l (BCS1 ubiquinol-cytochrome c reductase complex chaperone): ISO from ClinVar PMID:25741868
- Celf3 (CUGBP, Elav-like family member 3): ISO from ClinVar PMID:25741868
- Des (desmin): ISO from ClinVar PMID:11073539
- Emd (emerin): ISO from ClinVar PMID:16199547
- Gdnf (glial cell derived neurotrophic factor): treatment, IEP PMID:29307828
- Ggps1 (geranylgeranyl diphosphate synthase 1): ISO from ClinVar PMID:25741868
- Gpi (glucose-6-phosphate isomerase): ISO PMID:9856489
- Hnrnpl (heterogeneous nuclear ribonucleoprotein L): ISO from ClinVar PMID:25741868
- Lrp1 (LDL receptor related protein 1): ISO from ClinVar PMID:25741868
- Mctp1 (multiple C2 and transmembrane domain containing 1): ISO from ClinVar PMID:25741868
- Msto1 (misato mitochondrial distribution and morphology regulator 1): ISO from ClinVar PMID:25741868
- Myh7 (myosin heavy chain 7): ISO from ClinVar PMID:19477645
- Myo7b (myosin VIIb): ISO from ClinVar PMID:25741868
- Nemf (nuclear export mediator factor): ISS from MouseDO
- Nfasc (neurofascin): ISO from ClinVar PMID:25741868
- Psap (prosaposin): ISO from ClinVar PMID:25741868
- Ryr1 (ryanodine receptor 1): ISO from ClinVar PMID:12486242
- Sgcd (sarcoglycan, delta): ISO from ClinVar PMID:10735275
- Smc3 (structural maintenance of chromosomes 3): ISO from ClinVar PMID:25741868
- Sptan1 (spectrin, alpha, non-erythrocytic 1): ISO from ClinVar PMID:25741868
- Stip1 (stress-induced phosphoprotein 1): ISO from ClinVar PMID:31690835
- Tmem106a (transmembrane protein 106A): ISO from ClinVar PMID:25741868
- Tmem184b (transmembrane protein 184B): ISO from ClinVar PMID:25741868
- Tpi1 (triosephosphate isomerase 1): ISO from CTD PMID:8503454
- Trpv4 (transient receptor potential cation channel, subfamily V, member 4): ISO from ClinVar PMID:10463355
- Ttc27 (tetratricopeptide repeat domain 27): ISO from ClinVar PMID:25741868
- Ttn (titin): ISO from ClinVar PMID:23975875
- Tuba1b (tubulin, alpha 1B): ISO from ClinVar PMID:25741868
- Vwa1 (von Willebrand factor A domain containing 1): ISO from ClinVar PMID:25741868
- Xk (X-linked Kx blood group antigen, Kell and VPS13A binding protein): ISO from CTD PMID:8004674
